sensitive to amitrole (part 2 of 2)
Schizosaccharomyces pombe, PomBase single-locus phenotype annotations

A phenotype observed in the vegetative growth phase of the life cycle in which cells show increased sensitivity to amitrole. Cells stop growing (and may die) at a concentration of amitrole that allows wild type cells to grow.

Identifier: FYPO:0001097
Synonyms: hypersensitive to amitrole; sensitive to 3-amino-1,2,4-triazole; sensitive to 3-aminotriazole; sensitive to 3-AT; sensitive to amitrole during vegetative growth
Parent terms: is a increased sensitivity to chemical during vegetative growth

Genes whose perturbation gives this phenotype, continued:
- ubp15: ubp15delta (deletion, cell growth assay) PMID:37787768
- SPOM_SPACUNK4.09: SPACUNK4.09delta (deletion, cell growth assay) PMID:37787768
- dhm2: dhm2delta (deletion, cell growth assay) PMID:37787768
- nvj2: nvj2delta (deletion, cell growth assay) PMID:37787768
- csm1: csm1delta (deletion, cell growth assay) PMID:37787768
- ccq1: ccq1delta (deletion, cell growth assay) PMID:37787768
- clr3: clr3delta (deletion, cell growth assay) PMID:37787768
- sep1 (DNA-binding forkhead transcription factor Sep1): sep1delta (deletion, cell growth assay) PMID:37787768
- hpz2: hpz2delta (deletion, cell growth assay) PMID:37787768
- rps1202: rps1202delta (deletion, cell growth assay) PMID:37787768
- gmh5: gmh5delta (deletion, cell growth assay) PMID:37787768
- atg101: atg101delta (deletion, cell growth assay) PMID:37787768
- utp502: utp502delta (deletion, cell growth assay) PMID:37787768
- mal1: mal1delta (deletion, cell growth assay) PMID:37787768
- ste24: ste24delta (deletion, cell growth assay) PMID:37787768
- rcf2: rcf2delta (deletion, cell growth assay) PMID:37787768
- rpl3601: rpl3601delta (deletion, cell growth assay) PMID:37787768
- med18 (mediator complex subunit Med18): med18delta (deletion, cell growth assay) PMID:37787768
- SPOM_SPBC28F2.05C: SPBC28F2.05cdelta (deletion, cell growth assay) PMID:37787768
- sco1: sco1delta (deletion, cell growth assay) PMID:37787768
- gde1: gde1delta (deletion, cell growth assay) PMID:37787768
- snx41 (sorting nexin Snx41): snx41delta (deletion, cell growth assay) PMID:37787768
- zrt1: zrt1delta (deletion, cell growth assay) PMID:37787768
- dbl3: dbl3delta (deletion, cell growth assay) PMID:37787768
- gcn3: tif221-2 (other, Not assayed or wild type, cell growth assay) PMID:32841241; tif221-1 (partial_amino_acid_deletion, Not assayed or wild type, cell growth assay) PMID:32841241
- spo5: spo5delta (deletion, cell growth assay) PMID:37787768
- pka1: pka1delta (deletion, cell growth assay) PMID:37787768
- new25: new25delta (deletion, cell growth assay) PMID:37787768
- moa1: moa1delta (deletion, cell growth assay) PMID:37787768
- SPOM_SPNCRNA.1154: SPNCRNA.1154+ (wild_type, Overexpression, cell growth assay) PMID:34984977
- lsb4: lsb4delta (deletion, cell growth assay) PMID:37787768
- moc3: moc3delta (deletion, cell growth assay) PMID:37787768
- ade7: ade7delta (deletion, cell growth assay) PMID:37787768
- rps1201: rps1201delta (deletion, cell growth assay) PMID:37787768
- lys2: lys2delta (deletion, cell growth assay) PMID:37787768
- coq9: coq9delta (deletion, cell growth assay) PMID:37787768
- SPOM_SPBC18E5.10: SPBC18E5.10delta (deletion, cell growth assay) PMID:34984977
- thi9: thi9delta (deletion, cell growth assay) PMID:37787768
- kti12: kti12delta (deletion, cell growth assay) PMID:37787768
- kin1: kin1delta (deletion, cell growth assay) PMID:37787768
- btf3: btf3delta (deletion, cell growth assay) PMID:37787768
- upf2: upf2delta (deletion, cell growth assay) PMID:37787768
- ryh1 (Rab family GTPase Ryh1): ryh1delta (deletion, cell growth assay) PMID:37787768
- mni1: mni1delta (deletion, cell growth assay) PMID:37787768
- kgd1: kgd1delta (deletion, cell growth assay) PMID:34984977
- alg12: alg12delta (deletion, cell growth assay) PMID:37787768
- ppr4: ppr4delta (deletion, cell growth assay) PMID:34984977
- mcl1: mcl1delta (deletion, cell growth assay) PMID:37787768
- rsm1: rsm1delta (deletion, cell growth assay) PMID:37787768
- ksp1: ksp1delta (deletion, cell growth assay) PMID:37787768
- fur4: fur4delta (deletion, cell growth assay) PMID:37787768
- elp5: elp5delta (deletion, cell growth assay) PMID:37787768
- plc1: plc1delta (deletion, cell growth assay) PMID:37787768
- eta2 (RNA polymerase I termination factor, Myb family Eta2): eta2delta1759-2859 (partial_nucleotide_deletion, cell growth assay) PMID:34984977
- cho2: cho2delta (deletion, cell growth assay) PMID:37787768
- php5: php5delta (deletion, cell growth assay) PMID:37787768
- ntu2: ntu2delta (deletion, cell growth assay) PMID:37787768
- snz1: snz1delta (deletion, cell growth assay) PMID:37787768
- gst2: gst2delta (deletion, cell growth assay) PMID:37787768
- mgr3: mgr3delta (deletion, cell growth assay) PMID:37787768
- trm5: trm5delta (deletion, cell growth assay) PMID:37787768
- erf2: erf2delta (deletion, cell growth assay) PMID:37787768
- ubi1: ubi1delta (deletion, cell growth assay) PMID:37787768
- cwf12: cwf12delta (deletion, cell growth assay) PMID:37787768
- asp1: asp1delta (deletion, cell growth assay) PMID:37787768
- mus81: mus81delta (deletion, cell growth assay) PMID:37787768
- SPOM_SPCC126.11C: SPCC126.11cdelta (deletion, cell growth assay) PMID:37787768
- cox20: cox20delta (deletion, cell growth assay) PMID:37787768
- sib3: sib3delta (deletion, cell growth assay) PMID:37787768
- nem1: nem1delta (deletion, cell growth assay) PMID:37787768
- SPOM_SPAC1F12.06C: SPAC1F12.06cdelta (deletion, cell growth assay) PMID:37787768
- sey1 (GTP-binding protein Sey1): sey1delta (deletion, cell growth assay) PMID:37787768
- cid12: cid12delta (deletion, cell growth assay) PMID:37787768
- pac3: pac3delta (deletion, cell growth assay) PMID:37787768
- alg9: alg9delta (deletion, cell growth assay) PMID:37787768
- SPOM_SPBC530.11C: SPBC530.11cdelta (deletion, cell growth assay) PMID:37787768
- srb11: srb11delta (deletion, cell growth assay) PMID:37787768
- SPOM_SPBC1E8.02: SPBC1E8.02delta (deletion, cell growth assay) PMID:37787768
- grn1: grn1delta (deletion, cell growth assay) PMID:37787768
- osh41: osh41delta (deletion, cell growth assay) PMID:37787768
- SPOM_SPAC683.03: SPAC683.03delta (deletion, cell growth assay) PMID:37787768
- mpc2: mpc2delta (deletion, cell growth assay) PMID:37787768
- mgr2: mgr2delta (deletion, cell growth assay) PMID:37787768
- cdr1: cdr1delta (deletion, cell growth assay) PMID:37787768
- gcn1 (translation initiation regulator Gcn1): gcn1delta (deletion, cell growth assay) PMID:37787768; gcn1-1 (partial_amino_acid_deletion, Not assayed or wild type, cell growth assay) PMID:32841241
- txl1: txl1delta (deletion, cell growth assay) PMID:37787768
- yea4: yea4delta (deletion, cell growth assay) PMID:37787768
- SPOM_SPBC23G7.10C: SPBC23G7.10cdelta (deletion, cell growth assay) PMID:37787768
- tea1: tea1delta (deletion, cell growth assay) PMID:37787768
- SPOM_SPBC1604.03C: SPBC1604.03cdelta (deletion, cell growth assay) PMID:37787768
- SPOM_SPBC18E5.09C: SPBC18E5.09cdelta (deletion, cell growth assay) PMID:37787768
- SPOM_SPAC1F12.10C: SPAC1F12.10cdelta (deletion, cell growth assay) PMID:37787768
- stc1: stc1delta (deletion, cell growth assay) PMID:37787768
- ecl3: ecl3delta (deletion, cell growth assay) PMID:37787768
- tif512: tif512delta (deletion, cell growth assay) PMID:37787768
- fhn1 (eisosome assembly protein Fhn1): fhn1delta (deletion, cell growth assay) PMID:37787768
- tdh1: tdh1delta (deletion, cell growth assay) PMID:37787768
- ckb1: ckb1delta (deletion, cell growth assay) PMID:37787768
- pdr16: pdr16delta (deletion, cell growth assay) PMID:37787768
- pcl1: pcl1delta (deletion, cell growth assay) PMID:37787768
- arb1: arb1delta (deletion, cell growth assay) PMID:37787768
- msn5: msn5delta (deletion, cell growth assay) PMID:37787768
- cwf14: cwf14delta (deletion, cell growth assay) PMID:37787768
- mlo2: mlo2delta (deletion, cell growth assay) PMID:37787768
- csc1: csc1delta (deletion, cell growth assay) PMID:37787768
- spn4: spn4delta (deletion, cell growth assay) PMID:37787768
- SPOM_SPCC1235.18: SPCC1235.18delta (deletion, cell growth assay) PMID:37787768
- emi5: sdh5delta (deletion, cell growth assay) PMID:37787768
- efr3: efr3delta (deletion, cell growth assay) PMID:37787768
- rpl1102 (60S ribosomal protein uL5): rpl1102delta (deletion, cell growth assay) PMID:37787768
- mug98: mug98delta (deletion, cell growth assay) PMID:37787768
- hrd1: hrd1delta (deletion, cell growth assay) PMID:37787768
- rep2: rep2delta (deletion, cell growth assay) PMID:37787768
- pfl8: pfl8delta (deletion, cell growth assay) PMID:37787768
- abo1: abo1delta (deletion, cell growth assay) PMID:37787768
- emr1: emr1delta (deletion, cell growth assay) PMID:37787768
- SPOM_SPCC576.02: SPCC576.02delta (deletion, cell growth assay) PMID:37787768
- hrp3: hrp3delta (deletion, cell growth assay) PMID:37787768
- oct1: oct1delta (deletion, cell growth assay) PMID:37787768
- hit1: hit1delta (deletion, cell growth assay) PMID:37787768
- gos1: gos1delta (deletion, cell growth assay) PMID:37787768
- atg1801: atg1801delta (deletion, cell growth assay) PMID:37787768
- ura1: ura1delta (deletion, cell growth assay) PMID:37787768
- trt1: trt1delta (deletion, cell growth assay) PMID:37787768
- tos4: tos4delta (deletion, cell growth assay) PMID:37787768
- sdh8: sdh8delta (deletion, cell growth assay) PMID:37787768
- mtq2: mtq2delta (deletion, cell growth assay) PMID:37787768
- pdc201: pdc201delta (deletion, cell growth assay) PMID:37787768
- ubi3: ubi3delta (deletion, cell growth assay) PMID:37787768
- bdc1: bdc1delta (deletion, cell growth assay) PMID:37787768
- chp1: chp1delta (deletion, cell growth assay) PMID:37787768
- hht2: hht2delta (deletion, cell growth assay) PMID:37787768
- rmr1: rmr1delta (deletion, cell growth assay) PMID:37787768
- npp106 (nucleoporin Npp106): npp106delta (deletion, cell growth assay) PMID:37787768
- SPOM_SPBC17A3.05C (J domain-containing protein): SPBC17A3.05cdelta (deletion, cell growth assay) PMID:37787768
- SPOM_SPCC4F11.03C (uncharacterized protein): SPCC4F11.03cdelta (deletion, cell growth assay) PMID:37787768
- mac1: mac1delta (deletion, cell growth assay) PMID:37787768
- mhf2 (FANCM-MHF complex subunit Mhf2): mhf2delta (deletion, cell growth assay) PMID:37787768
- sno1: sno1delta (deletion, cell growth assay) PMID:37787768
- vps4: vps4delta (deletion, cell growth assay) PMID:37787768
- SPOM_SPBC25B2.10: cru1delta (deletion, cell growth assay) PMID:37787768
- SPOM_SPAC343.21: SPAC343.21delta (deletion, cell growth assay) PMID:37787768
- hob2: hob2delta (deletion, cell growth assay) PMID:34984977
- pcc1: pcc1delta (deletion, cell growth assay) PMID:37787768
- SPOM_SPNCRNA.941: SPNCRNA.236delta145-922 (partial_nucleotide_deletion, cell growth assay) PMID:34984977
- atp23 (peptidase Atp23): atp23delta (deletion, cell growth assay) PMID:37787768
- wis1: wis1delta (deletion, cell growth assay) PMID:37787768
- SPOM_SPBC365.16: SPBC365.16delta (deletion, cell growth assay) PMID:37787768
- sdh3: sdh3delta (deletion, cell growth assay) PMID:37787768
- exo70 (exocyst complex subunit Exo70): exo70delta (deletion, cell growth assay) PMID:37787768
- dbr1 (RNA lariat debranching enzyme Dbr1): dbr1delta (deletion, cell growth assay) PMID:37787768
- mre11: mre11delta (deletion, cell growth assay) PMID:37787768
- eti1: eti1delta (deletion, cell growth assay) PMID:37787768
- iec3: iec3delta (deletion, cell growth assay) PMID:37787768
- mug57: mug57delta (deletion, cell growth assay) PMID:37787768
- git11: git11delta (deletion, cell growth assay) PMID:37787768
- pdk1: pdk1delta (deletion, cell growth assay) PMID:37787768
- rpl2102: rpl2102delta (deletion, cell growth assay) PMID:37787768
- hgh1: hgh1delta (deletion, cell growth assay) PMID:37787768
- SPOM_SPAC227.17C: rea1delta (deletion, cell growth assay) PMID:37787768
- fex2: fex2delta (deletion, cell growth assay) PMID:37787768
- rqh1: rqh1delta (deletion, cell growth assay) PMID:37787768
- amf1: amf1delta (deletion, cell growth assay) PMID:37787768
- cao2: cao2delta (deletion, cell growth assay) PMID:37787768
- SPOM_SPBC21B10.15 (uncharacterized protein): SPBC21B10.15delta (deletion, cell growth assay) PMID:37787768
- mrx21: mrx21delta (deletion, cell growth assay) PMID:37787768
- dip1: dip1delta (deletion, cell growth assay) PMID:37787768
- gar2: gar2delta (deletion, cell growth assay) PMID:37787768
- ask1: ask1delta (deletion, cell growth assay) PMID:37787768
- uap1: uap1delta (deletion, cell growth assay) PMID:37787768
- ubi4 (ubiquitin): ubi4delta (deletion, cell growth assay) PMID:37787768
- SPOM_SPCC18.03: SPCC18.03delta (deletion, cell growth assay) PMID:37787768
- SPOM_SPNCRNA.965: SPNCRNA.965delta (deletion, cell growth assay) PMID:34984977
- ctr4: ctr4delta (deletion, cell growth assay) PMID:37787768
- mpf1 (meiotic PUF family protein 1): mpf1delta (deletion, cell growth assay) PMID:37787768
- sft2: sft2delta (deletion, cell growth assay) PMID:37787768
- alp31: alp31delta (deletion, cell growth assay) PMID:37787768
- sal3 (karyopherin/importin beta family nuclear import signal receptor Sal3): sal3delta (deletion, cell growth assay) PMID:37787768
- meu34: meu34delta (deletion, cell growth assay) PMID:37787768
- ppk13: ppk13delta (deletion, cell growth assay) PMID:37787768
- tip41: tip41delta (deletion, cell growth assay) PMID:37787768
- mug68: mug68delta (deletion, cell growth assay) PMID:37787768
- hom6: hom6delta (deletion, cell growth assay) PMID:37787768
- gnr1: gnr1delta (deletion, cell growth assay) PMID:37787768
- pha2: pha2delta (deletion, cell growth assay) PMID:37787768
- sdg1: sdg1delta (deletion, cell growth assay) PMID:37787768
- SPOM_SPAPB24D3.08C: SPAPB24D3.08cdelta (deletion, cell growth assay) PMID:37787768
- fra3: fra3delta (deletion, cell growth assay) PMID:37787768
- hhp1: hhp1delta (deletion, cell growth assay) PMID:37787768
- pcs2: pcs2delta (deletion, cell growth assay) PMID:37787768
- prm1: prm1delta (deletion, cell growth assay) PMID:37787768
- ept1: ept1delta (deletion, cell growth assay) PMID:37787768
- lub1: lub1delta (deletion, cell growth assay) PMID:37787768
- sme2: sme2+ (wild_type, Overexpression, cell growth assay) PMID:34984977
- tup11: tup11delta (deletion, cell growth assay) PMID:37787768
- vps901: vps901delta (deletion, cell growth assay) PMID:37787768
- ppr5: ppr5delta (deletion, cell growth assay) PMID:37787768
- rps3002: rps3002delta (deletion, cell growth assay) PMID:37787768
- saf4: saf4delta (deletion, cell growth assay) PMID:37787768
- qcr9: qcr9delta (deletion, cell growth assay) PMID:37787768
- rad24: rad24delta (deletion, cell growth assay) PMID:37787768
- vps25: vps25delta (deletion, cell growth assay) PMID:37787768
- sti1: sti1delta (deletion, cell growth assay) PMID:37787768
- gcn2: gcn2-T818A,T823A (amino_acid_mutation, Not assayed or wild type, cell growth assay) PMID:23671279; gcn2-K585R (amino_acid_mutation, Not assayed or wild type, cell growth assay) PMID:23671279; gcn2delta (deletion, cell growth assay) PMID:32841241
- erd2: erd2delta (deletion, cell growth assay) PMID:37787768
- sgf73: sgf73delta (deletion, cell growth assay) PMID:37787768
- mmp1: mmp1delta (deletion, cell growth assay) PMID:37787768
- his2: his2delta (deletion, cell growth assay) PMID:37787768
- cid14: cid14delta (deletion, cell growth assay) PMID:37787768
- pvg2: pvg2delta (deletion, cell growth assay) PMID:37787768
- gid5: gid5delta (deletion, cell growth assay) PMID:37787768
- uge1: uge1delta (deletion, cell growth assay) PMID:37787768
- rpl1601: rpl1601delta (deletion, cell growth assay) PMID:37787768
- coa3: coa3delta (deletion, cell growth assay) PMID:37787768
- saf1: saf1delta (deletion, cell growth assay) PMID:37787768
- thf1: thf1delta (deletion, cell growth assay) PMID:37787768
- SPOM_SPAC1B3.01C: SPAC1B3.01cdelta (deletion, cell growth assay) PMID:37787768
- msd1 (microtubule-anchoring factor Msd1): msd1delta (deletion, cell growth assay) PMID:37787768
- puf1: puf1delta (deletion, cell growth assay) PMID:37787768
- saf5: saf5delta (deletion, cell growth assay) PMID:37787768
- fpb26 (fructose-2,6-bisphosphate 2-phosphatase): fbp26delta (deletion, cell growth assay) PMID:37787768
- tam6: dmo2delta (deletion, cell growth assay) PMID:37787768
- dhm1: dhm1delta (deletion, cell growth assay) PMID:37787768
- asc1: asc1delta (deletion, cell growth assay) PMID:37787768
- bem46: bem46delta (deletion, cell growth assay) PMID:37787768
- SPOM_SPBC23G7.13C: SPBC23G7.13cdelta (deletion, cell growth assay) PMID:37787768
- ubi5: ubi5delta (deletion, cell growth assay) PMID:37787768
- bye1: bye1delta (deletion, cell growth assay) PMID:37787768
- isp3: isp3delta (deletion, cell growth assay) PMID:37787768
- prf1: prf1delta (deletion, cell growth assay) PMID:37787768
- isu1: isu1delta (deletion, cell growth assay) PMID:37787768
- sbh1: sbh1delta (deletion, cell growth assay) PMID:37787768
- pan3: pan3delta (deletion, cell growth assay) PMID:37787768
- svp26: svp26delta (deletion, cell growth assay) PMID:37787768
- SPOM_SPBC19C7.11: SPBC19C7.11delta (deletion, cell growth assay) PMID:37787768
- rpm1: rpm1delta (deletion, cell growth assay) PMID:37787768
- plb5 (phospholipase Plb5): plb5delta (deletion, cell growth assay) PMID:37787768
- sro1: sro1delta (deletion, cell growth assay) PMID:37787768
- rpl2802 (60S ribosomal protein uL15): rpl2802delta (deletion, cell growth assay) PMID:37787768
- cti6: cti6delta (deletion, cell growth assay) PMID:37787768
- rps2201: rps2201delta (deletion, cell growth assay) PMID:37787768
- fnx1: fnx1delta (deletion, cell growth assay) PMID:9710608
- tyw1: tyw1delta (deletion, cell growth assay) PMID:37787768
- shg1: shg1delta (deletion, cell growth assay) PMID:37787768
- rpl502: rpl502delta (deletion, cell growth assay) PMID:37787768
- rpn10: rpn10delta (deletion, cell growth assay) PMID:37787768
- cox5: cox5delta (deletion, cell growth assay) PMID:37787768
- atg1803: atg1803delta (deletion, cell growth assay) PMID:37787768
- SPOM_SPBC216.03 (uncharacterized protein): SPBC216.03delta (deletion, cell growth assay) PMID:37787768
- res2: res2delta (deletion, cell growth assay) PMID:37787768
- alp7: alp7delta (deletion, cell growth assay) PMID:37787768
- thi4: thi4delta (deletion, cell growth assay) PMID:37787768
- nht1: nht1delta (deletion, cell growth assay) PMID:37787768
- cay1: cay1delta (deletion, cell growth assay) PMID:37787768
- rad26: rad26delta (deletion, cell growth assay) PMID:37787768
- qcr8: qcr8delta (deletion, cell growth assay) PMID:37787768
- tip1: tip1delta (deletion, cell growth assay) PMID:37787768
- set3: set3delta (deletion, cell growth assay) PMID:37787768
- tif310: tif310delta (deletion, cell growth assay) PMID:34984977
- SPOM_SPBC3F6.01C: hpp5delta (deletion, cell growth assay) PMID:37787768
- rsc4: rsc4delta (deletion, cell growth assay) PMID:37787768
- mtd1: mtd1delta (deletion, cell growth assay) PMID:37787768
- liz1: liz1delta (deletion, cell growth assay) PMID:37787768
- pex1: pex1delta (deletion, cell growth assay) PMID:37787768
- reg1: reg1delta (deletion, cell growth assay) PMID:37787768
- vps45: vps45delta (deletion, cell growth assay) PMID:37787768
- pet1: pet1delta (deletion, cell growth assay) PMID:37787768
- amt2: amt2delta (deletion, cell growth assay) PMID:37787768
- SPOM_SPBC1604.12 (uncharacterized protein): SPBC1604.12delta (deletion, cell growth assay) PMID:37787768
- hem14: hem14delta (deletion, cell growth assay) PMID:37787768
- sdc1: sdc1delta (deletion, cell growth assay) PMID:37787768
- pcf1: pcf1delta (deletion, cell growth assay) PMID:37787768
- rpb9: rpb9delta (deletion, cell growth assay) PMID:37787768
- pho841: pho841delta (deletion, cell growth assay) PMID:37787768
- SPOM_SPBPB10D8.01 (cysteine transporter): SPBPB10D8.01delta (deletion, cell growth assay) PMID:37787768
- fmp40: sel0delta (deletion, cell growth assay) PMID:37787768
- vps35: vps35delta (deletion, cell growth assay) PMID:37787768
- lap2: lap2delta (deletion, cell growth assay) PMID:37787768
- hmt2: hmt2delta (deletion, cell growth assay) PMID:37787768
- ade3: ade3delta (deletion, cell growth assay) PMID:37787768
- clg1: clg1delta (deletion, cell growth assay) PMID:37787768
- rsa3: rsa3delta (deletion, cell growth assay) PMID:37787768
- meu32: meu32delta (deletion, cell growth assay) PMID:37787768
- tls1: tls1delta (deletion, cell growth assay) PMID:37787768
- int6: int6delta (deletion, cell growth assay) PMID:34984977
- mid1: mid1delta (deletion, cell growth assay) PMID:37787768
- arg11: arg11delta (deletion, cell growth assay) PMID:37787768
- pan6: pan6delta (deletion, cell growth assay) PMID:37787768
- mpa1: mpa1delta (deletion, cell growth assay) PMID:37787768
- mso1: mso1delta (deletion, cell growth assay) PMID:37787768
- jac1: jac1delta (deletion, cell growth assay) PMID:37787768
- pex19: pex19delta (deletion, cell growth assay) PMID:37787768
- knk1: knk1delta (deletion, cell growth assay) PMID:37787768
- spe2: spe2delta (deletion, cell growth assay) PMID:37787768
- ade8 (adenylosuccinate lyase Ade8): ade8delta (deletion, cell growth assay) PMID:37787768
- swd22: swd22delta (deletion, cell growth assay) PMID:37787768
- SPOM_SPBC16H5.12C: SPBC16H5.12cdelta (deletion, cell growth assay) PMID:37787768
- vps24: vps24delta (deletion, cell growth assay) PMID:37787768
- SPOM_SPNCRNA.1234: SPNCRNA.1234delta (deletion, cell growth assay) PMID:34984977
- ted1: ted1delta (deletion, cell growth assay) PMID:37787768
- wis4: wis4delta (deletion, cell growth assay) PMID:37787768
- puf2: puf2delta (deletion, cell growth assay) PMID:37787768
- alg8: alg8delta (deletion, cell growth assay) PMID:37787768
- mug62: mug62delta (deletion, cell growth assay) PMID:37787768
- csx1: csx1delta (deletion, cell growth assay) PMID:37787768
- mbx1: mbx1delta (deletion, cell growth assay) PMID:37787768
- gyp51: gyp51delta (deletion, cell growth assay) PMID:37787768
- ace2: ace2delta (deletion, cell growth assay) PMID:37787768
- coa6: coa6delta (deletion, cell growth assay) PMID:37787768
- rpl1202: rpl1202delta (deletion, cell growth assay) PMID:37787768
- ies2: ies2delta (deletion, cell growth assay) PMID:37787768
- imp2: imp2delta (deletion, cell growth assay) PMID:37787768
- imt3: imt3delta (deletion, cell growth assay) PMID:37787768
- SPOM_SPBC428.10: SPBC428.10delta (deletion, cell growth assay) PMID:37787768
- coq8: coq8delta (deletion, cell growth assay) PMID:37787768
- tho5: tho5delta (deletion, cell growth assay) PMID:37787768
- pgt1: pgt1delta (deletion, cell growth assay) PMID:37787768
- coq6: coq6delta (deletion, cell growth assay) PMID:37787768
- SPOM_SPBC1271.07C: SPBC1271.07cdelta (deletion, cell growth assay) PMID:37787768
- erm1: erm1delta (deletion, cell growth assay) PMID:37787768
- for3: for3delta (deletion, cell growth assay) PMID:37787768
- pof12: pof12delta (deletion, cell growth assay) PMID:37787768
- SPOM_SPAC24B11.07C (oxidoreductase): SPAC24B11.07cdelta (deletion, cell growth assay) PMID:37787768
- pin1: pin1delta (deletion, cell growth assay) PMID:37787768
- fsf1: fsf1delta (deletion, cell growth assay) PMID:37787768
- yar1: yar1delta (deletion, cell growth assay) PMID:37787768
- dis2: dis2delta (deletion, cell growth assay) PMID:37787768
- SPOM_SPCC553.12C: SPCC553.12cdelta (deletion, cell growth assay) PMID:37787768
- fft3: fft3delta (deletion, cell growth assay) PMID:37787768
- gyp3: gyp3delta (deletion, cell growth assay) PMID:37787768
- meu31: meu31delta (deletion, cell growth assay) PMID:37787768
- vps55: vps55delta (deletion, cell growth assay) PMID:37787768
- tgp1: tgp1delta (deletion, cell growth assay) PMID:37787768
- SPOM_SPAC7D4.13C: SPAC7D4.13cdelta (deletion, cell growth assay) PMID:37787768
